Gene set: siderophore transport (GO:0015891)
Species: Saccharomyces cerevisiae
Database: YeastEnrichr library GO Biological Process 2018
Set type: genes annotated to a Gene Ontology biological process

Genes (11):
ARN1, ARN2, ENB1, FIT1, FIT2, FIT3, FRE3, FRE4, GEX1, GEX2, SIT1
